# PMC5287109-supp Gad.290940.116 Supplemental Table 1.xlsx-MEM6 V MEM72 MEM6 down-TargetID

Organism: Homo sapiens
Source: Enrichr library Rummagene signatures
Set type: gene sets mined from supplementary tables of open-access papers
Resource: https://rummagene.com/

Labelled down (997):
KCTD13, CWC25, ZNF732, TINF2, SPRR2F, MED27, SRPRA, SCNM1, DUSP1, CADM1, DTX3L, REPS2, COQ10B, ZNF473, H4C14, HEXIM2, STIM1, SLAMF7, CACNA1S, BCL2L10, CBX7, SPATA31E1, NCOA7, PRPF6, RAB18,
DDIT3, KRT86, ARMCX6, UPK1A, PPP1R9A, ABRAXAS2, PLA2G4C, ACYP2, MTARC2, SNX16, ACTA1, H2AC25, SUPT4H1, RFPL4AL1, CITED2, GADD45B, NUS1, ULBP1, DACH1, FBXO3, CDK11A, MATCAP2, COG5, SNRNP40, PARD6B,
NOCT, PRICKLE2, CCDC28A, EPHX4, RPL9, JUND, RRAGA, CLDN1, SLC44A3, TXNIP, SEC23IP, DUSP28, EDC3, SYT11, ZNF585A, ZNF490, JMJD6, RBKS, RHOB, SNX22, CPE, KIF1A, PRPH, PRNP, POLR2A,
H1-2, CPD, UBE2H, ZNF365, SLIT2, HNRNPH3, SLC2A14, PPID, H2AC18, CDK11B, NR1D2, HOXA5, ELP4, YIPF1, MTHFD2L, HBEGF, PIP4K2C, ZNF770, STRC, EIF5, PXMP4, SERPINB1, NDUFC2, PPME1, BEND7,
JPH2, EIF4A2, CHMP4BP1, RAPH1, INSIG1, DNAJB9, FUBP1, CCPG1, UFC1, GSTT2, MEIG1, TRIT1, ISCU, SEMA6B, RNF180, YOD1, CTRB2, CRBN, IDH1, WIPI2, HMGCL, TUT1, KLHL28, CYB5D1, H2AC19,
PSPC1, SLC8A2, MYOF, TNFRSF10D, METTL2A, LAMA5, UQCC1, CHMP4B, GORASP2, MBD6, SCAND1, CDS1, SEH1L, CD96, SAP18, RFPL3, SCAMP4, CTNNBL1, TP53BP2, CADM4, TJP1, DEDD2, CDC26, CLRN1, H4C4,
DYRK3, IFT20, TRIM8, TMEM170B, ESPNL, PKN1, CTRB1, ZIC2, LHX3, AMY2A, DCP1A, AMY1A, TMEM97, PPIA, EAPP, FLVCR2, ABCF2-H2BK1, FOSB, BEX2, RBM4, H4C12, SH3BGRL3, DSTN, OSBP, KCNK3,
LPAR6, LUC7L, SCRG1, CLCN6, TMEM167B, UPP1, RLF, ANKRD24, CXADR, ADGRL1, BAZ2B, GJC2, FZD3, SGTA, OGFOD1, KIZ, SPATA31A1, RNF103, NME7, LRBA, MOSPD1, SUGP1, KRT81, GMCL2, TOMM34,
LARP1B, SIRT1, CCND1, H4C3, CACNA1H, STK38, ASB6, EGR1, ZNF607, UBE2L3, H2BC13, DOCK3, GAD1, NAA16, RP9, SETD5, TYW1B, TAF8, YPEL4, PHF21B, KDM5B, TMEM217, JPT1, CLCF1, MICB,
CSTF3, RBM4B, IMMP1L, SLFN13, FBXL18, SLC30A3, DCAF7, SPATA31C2, PAQR3, SAP30BP, DUSP5, RFPL2, USP36, GNL3, IRF5, RSBN1, LZTFL1, MSX2, ZBTB21, MACROH2A1, GADD45A, ELF4, METTL2B, AGFG1, BIK,
MRPS31, YIPF6, AFTPH, PHLDA2, CTXN1, AK1, TOB1, MESP1, TCEAL1, LGALS8, CASZ1, HMGCS1, ECE2, RPL17, AKIRIN2, CDK7, SPRR1A, IRX4, RASGRP1, DPY30, ABCA1, H2AC8, UBA52, RPRD2, TRIM23,
DRG1, PIM3, SMAP1, CBLB, NPFFR2, MYOM2, IRF1, THUMPD1, MFAP3, CDR2L, TTC13, SH3GL2, UBE2A, F11R, MKNK2, REEP1, VPREB3, RUNDC3B, MCOLN3, SGTB, GOSR1, PDX1, SCG5, SLTM, KCNJ2,
TST, TOGARAM1, SLC9A5, AGPAT5, AKAP17BP, HSPA1A, PGM2L1, SLC22A5, TERF2, SCAMP5, ZNF718, UBC, RAB31, TNFRSF10A, YTHDC1, NFAT5, ATF3, SBK1, ANKHD1-EIF4EBP3, ZNF585B, ARL5B, SPRR2D, MAPKAPK2, ARF4, DHDH,
SNRNP200, UBN1, SPHK1, SNX6, SPRR2E, PPP2R2C, ZMAT5, TAF3, ARHGAP23, NR2F1, AHI1, RAB11FIP5, SUPT5H, UTP14A, CRY1, RRAGC, FSCN1, MEX3A, RAB6B, BPGM, AVPR2, SETX, TMEM79, CSTF1, PDE6G,
RGS2, ABCF2, STRCP1, MAP3K3, TTC32, TNRC6B, VPS45, YIPF5, TDG, HIC2, ELOB, TCEA1, NPC1L1, CTAGE8, LEMD3, SPRN, GOLGB1, CRYBB2, RABL3, DGUOK, IRF3, AMY1B, FAM174A, GABARAPL1, EHD1,
NUFIP2, SOCS2, FLOT2, SPTY2D1, GNAI1, PINX1, ZNF716, NR3C2, POLR3A, JMJD1C, FAM24B, SERP1, ISCA1, UGT1A4, H4C2, PIP4P1, PPP1R3F, MICA, DDAH1, MEF2D, SAT2, PRKRIP1, ATG4A, ATRN, SLFN11,
GMEB1, RPS19BP1, ESS2, PTPRN, DCUN1D3, UXT, ARRDC3, NFIL3, ANKRD12, ACVR2A, ARRDC4, DRAM1, CCNB1IP1, TTC14, GABBR2, KCNK12, SATL1, ZRSR2, H4C5, CYP4F2, ORMDL1, NMNAT1, MRPL43, ANXA1, ZNF117,
CPEB4, S100A2, MRPL21, ALG11, RNF220, PLPBP, ENTPD3, CCAR2, UBE2D2, THUMPD2, GALR2, TAF13, ARID3B, ICA1, KLHL7, SORCS1, SPRR2A, LSM8, MOB3C, CTAGE1, ZNF143, SLC45A4, TSPYL2, UQCRB, CYP2E1,
PPP2R2A, GNG11, TENT5A, SACK1F, H2BC5, SEC61A2, PREPL, TNC, BRF2, H3-3A, HSPA1B, NOL9, PRPF3, TEF, CEL, FBXO15, OR9A4, SPOCK1, TSC22D3, FRRS1, ULBP3, H4C11, TMF1, KCTD10, CTNNA1,
RIOK3, ZDHHC11B, PITPNB, FBXO28, ZNF653, NDUFB4, AP3S2, ARF1, DCAF10, SAFB, BTG1, RTN3, SERTAD1, NPY5R, MED29, RASSF1, RBM27, KCND1, FGF9, ZFPL1, PPP1R13B, BCL3, DKK1, CENPV, ADGRA3,
SERPINB8, CRY2, TENT4B, NDRG1, RFPL1, ALS2, TP53INP2, SLC71A1, SLU7, SPATA31A6, DNHD1, NMNAT2, TXNL4B, MXD4, RPL28, TTYH1, ETS2, CSRNP1, LMTK1, BEX1, MXD1, SEC23B, MTMR9, EID2, GSTO2,
DENND4C, PARD6A, H4C9, TSPYL6, ANKHD1, SLC9A8, LSP1, RWDD1, MED30, GSPT2, BDNF, CPEB3, RPL37, ZMYM5, TRIB3, NIPA1, AFMID, EPAS1, CLGN, RYBP, ANKRD10, H4C15, SPINK1, LBH, GOT1,
CDK2AP2, TRAPPC2, NUP58, PDRG1, CRTAC1, TMEM217B, MSMO1, FAM133A, ZNF830, GTF2IRD1, CNBP, PLD6, FOXO3, LTO1, IFIH1, SS18, CYLD, DNAJC27, SEC24A, SLFN5, VPS37D, UBE2L5, H4C13, DDX52, ZNF90,
MMP9, LIN37, EDARADD, GBE1, SNIP1, PRKAR1A, ANXA2, TSPAN13, BCL6, TMEM89, YJU2B, FES, PNPLA8, DAD1, CELSR3, SNRPN, ANXA2P2, IGFBPL1, MFSD6, ZNF398, TICAM2, SLC22A23, SPAST, NPTX2, CBX6,
GPC6, EIF6, ZHX2, MAP1LC3B, DLC1, PDXK, GMCL1, RRM2B, TPD52L2, TMUB2, RHBDD2, ZDHHC11, GPN2, N4BP2L2, STRN, IGFBP3, AOC2, SBDS, SNRPD3, ZNF595, ALCAM, IK, APOM, ABLIM1, PLAUR,
SEC24D, TNFSF13B, SLCO3A1, S100A4, TNFRSF10B, CST7, SC5D, BRMS1, MAPKAP1, RNF6, CTAGE4, BRWD1, SV2B, RFPL4A, CTAGE9, SPATA31A7, EPB41L1, GALK2, VAMP2, ULBP2, CNOT10, DAGLB, COPE, TNFRSF12A, FBXO6,
SPATA31C1, AFAP1, PGS1, UTP14C, ARID4B, PIM2, BMF, EZR, KCNG1, H2AC20, ATXN1, SLC2A3, CMKLR2, IGFLR1, CDKN2A, SERF2, MKLN1, DIS3, MANBA, LEAP2, RUNX1, PMEPA1, ZSWIM6, HSPA5, PRRC1,
PCGF2, MRFAP1L1, VPS13B, JADE1, PLD3, SP110, ZNF791, WNK4, G3BP2, REG3G, CDKN1A, FOXO1, SGF29, NKX3-1, SYT7, EAF2, GGNBP2, NUFIP1, FYTTD1, ANGPTL4, EEF1A2, SYF2, OTUD1, RAB21, GKAP1,
TUBB2B, KLF5, EMC9, BSPH1, NGDN, FLNB, LGALS7, PTPRF, LIN7B, SNURF, RAB33B, SLC5A10, INTS2, SPATA7, INPP1, PLS1, PHF5A, ABHD12, KCNQ2, RAB5A, HINFP, USP11, ZNF880, SKP1, MIDN,
SRSF6, DPF2, NDUFC2-KCTD14, MAP2K3, NGRN, KLF10, ABHD4, H4C6, FBXO8, AKAP17A, SLC19A2, GEM, ATP6V0D1, LDLR, PUM1, KHDC4, PCF11, CLIP3, PNRC2, MIF4GD, AMD1, YPEL3, CUTA, PARP6, TMEM205,
CHIC2, FNIP1, HBP1, TMEM41B, OSBPL2, RCAN2, HCCS, COL4A5, ALKBH1, CAVIN1, CCND2, NAPB, ACP1, MIA2, DYRK4, NUP42, PALD1, ELOVL4, MAU2, DNAJB2, SF3A1, BAG3, TRIM50, JUN, UBN2,
RAE1, EIF4E3, SIRT4, PANX2, H4C1, TLE2, KLF6, TNPO1, COG6, TMEM222, POFUT2, ARL3, UBE2D3, RAB22A, UGDH, GSDMA, ZNF726, BCCIP, GSTM3, MAP4, RDH10, STYXL1, KLHL24, AMY1C, IFT52,
CDKN2AIP, ALG2, ANKRD22, RELB, TMEM158, SPRR2G, RPAP2, SHBG, HOXC6, TPRG1L, GPRC5A, DLG5, MMP25, FAM133B, RRAGB, YPEL5, PHF21A, EXOSC1, FAM24A, DRC7, CTAGE15, H4C16, SLC29A4, S100A13, SPATA31A3,
WHAMM, TUG1, AMY2B, DNAJB6, NCEH1, KLHL21, OVGP1, SDHAF2, FOSL2, CCNT1, CLK1, UBE2W, COG3, ZXDC, KRT80, COX11, MTMR11, CDKL3, LEMD2, CYP4F12, GLS, S100A16, RNF10, LMAN2L, AKAP8L,
CCDC25, KLHL3, TSLIG1, KBTBD11, SOX8, RBM42, SPEN, CGN, RNF167, LY6G5C, H3-5, RASD1, ATG12, SLC25A42, UBXN2B, ACER3, CD47, ZNF213, CTAGE6, PPP1R15A, HSPA4, GTF2F1, TNFRSF10C, PABPC5, ZNF728,
GFPT1, MCL1, DHRS2, IP6K1, VEGFA, RNF7, PRRC2B, MPST, GTF2B, POU2F1, TCF3, FBXO21, KMT2E, HOXC9, COL7A1, JMY, NUB1, GCSAM, DEFB1, TOPORS, CDKN2C, TRIM25, ZFP36, CA11, SYP,
MAP1LC3B2, SHISAL1, VEZF1, CXCL16, ZFAND2A, ZRSR2P1, TSPYL1, ITGB2, ZNF622, H4C8, IKZF3, SOST, GABARAPL3, RCAN1, POLR3F, LARP6, KLK6, ASS1, CIRSR, MRPS33, FICD, UFD1, PPP1R16A, CYP4F11, LATS2,
CDKN2B, RAB7B, TTLL3, ABHD8, PARP14, SEC13, ARHGEF1, LRRC26, IL24, TMEM39A, ITGA3, LEMD1, CCDC127, KLF11, RRAS, UGT1A5, CALML4, IFT22, SPATA31A5, HNRNPDL, BID, SPRR2B, ORMDL3, BLOC1S2, DENND5B,
GRB2, SALL1, WTAP, PSMA7, LGALS7B, SH2D5, PLPP2, GRM2, UGT1A3, WBP1, ARMCX3, LDAF1, EFNA1, REEP2, MED31, NPTX1, JUP, ZSWIM4, TRMU, TCERG1L, PER2, GSTT2B, CLDN15, KIF21A, TTC33,
TYW1, WDR20, CD24, HYCC2, TPD52L1, DYNLT2B, FZD6, GGPS1, SIX4, DGKD, SLC25A4, EIF1AD, NUPR1, FAM135A, NRIP3, H2AC4, ZNF708, CYFIP2, PRKAB1, TSSC4, MRFAP1, KCNH8

Study: PMC5287109
